Organism: Homo sapiens
Source: Harmonizome dataset GO Biological Process Annotations
Set type: biological process
Association: gene-biological process associations from curated gene annotations
Measurement: association by literature curation

Genes (14):
GALT GLB1 CHST1 B4GALT1 PGM2L1 SLC35A2 PPARGC1A GALE GALM GALK1 PGM5 PGM1 PGM2 GALK2

Gene set: galactose metabolic process
The chemical reactions and pathways involving galactose, the aldohexose galacto-hexose. D-galactose is widely distributed in combined form in plants, animals and microorganisms as a constituent of oligo- and polysaccharides; it also occurs in galactolipids and as its glucoside in lactose and melibiose. (Gene Ontology, GO_0006012)
Link: http://amigo.geneontology.org/amigo/term/GO:0006012
